# hemiazygos vein

Organism: Mus musculus
Source: Alliance of Genome Resources curated wild-type expression
Aspect: anatomical structure

Genes expressed here (3):
- Ccm2 (cerebral cavernous malformation 2): (TS22, RNA in situ) PMID:16455310
- Pdcd10 (programmed cell death 10): (TS22, RNA in situ) PMID:16455310
- Krit1 (KRIT1, ankyrin repeat containing): (TS22, RNA in situ) PMID:16455310

Identifier: EMAPA:18251
Parent terms: is a vein
